# extracellular matrix (GO:0031012)

Organism: Rattus norvegicus
Source: miEAA, GO Annotations indirect mature

microRNAs (12):
- rno-miR-124-3p
- rno-miR-133a-3p
- rno-miR-133b-3p
- rno-miR-181a-5p
- rno-miR-200a-3p
- rno-miR-21-5p
- rno-miR-218a-5p
- rno-miR-222-3p
- rno-miR-26b-5p
- rno-miR-29b-3p
- rno-miR-30c-5p
- rno-miR-450a-5p
